Phenotype: abnormal mating rhythm
Species: Drosophila melanogaster
Database: FlyBase phenotype annotations (phenotypic class, or the anatomical structure affected)
Description: Phenotype that is any abnormality in circadian mating behavior (GO:0035648). 'circadian mating behavior' is defined as: 'The fluctuation in mating behavior that occurs over an approximately 24 hour cycle.'
Identifier: FBcv:0000401
Synonyms: mating rhythm defective
Parent terms: is a abnormal circadian behavior; is a abnormal mating behavior
Aspect: phenotypic class

Genes whose perturbation gives this phenotype (6):
- cyc (cycle): cyc<01> (male limited, recessive)
- disco (disconnected): disco<3> (female limited) PMID:11470898
- Orco (Odorant receptor co-receptor): Orco<1> PMID:17276917
- Pdf (Pigment-dispersing factor): Pdf<01> PMID:23849197
- per (period): per<01> (male limited, recessive); per<hs.PEa> PMID:11470898; per<01> PMID:11470898
- tim (timeless): tim<01> PMID:11470898
